Relations of Homo sapiens TNFSF13B in MSigDB transcription factor motif sets, through Pathway Commons

TNFSF13B has its expression controlled by CEBPA; CEBPB; ETS2; GATA1; IRF1; IRF2; IRF8; LEF1; LHX3; LMO2; POU6F1; STAT1; STAT2; VSX1.